thiolester hydrolase activity
Xenopus laevis, Gene Ontology annotations

Catalysis of the reaction: RCO-SR' + H2O = RCOOH + HSR'. This reaction is the hydrolysis of a thiolester bond, an ester formed from a carboxylic acid and a thiol (i.e., RCO-SR'), such as that found in acetyl-coenzyme A.

Identifier: GO:0016790
Synonyms: thiolesterase activity
Parent terms: is a hydrolase activity, acting on ester bonds
Child terms with annotated genes: hydroxyacylglutathione hydrolase activity (5); palmitoyl-(protein) hydrolase activity (20); acyl-CoA hydrolase activity (9); fatty acyl-[ACP] hydrolase activity (2); S-formylglutathione hydrolase activity (2)
Aspect: molecular function
Evidence codes: IEA electronic annotation; ISS sequence or structural similarity

Genes annotated directly (2):
- ppt2.L (palmitoyl-protein thioesterase 2 L homeolog): enables, ISS; IEA
- ppt2l.L (palmitoyl-protein thioesterase 2 like L homeolog): enables, ISS; IEA

Genes annotated directly: enables, IEA (6):
- acot12.L (acyl-CoA thioesterase 12 L homeolog)
- acot2.L (acyl-CoA thioesterase 2 L homeolog)
- acnat1.L (acyl-coenzyme A amino acid N-acyltransferase 1 gene 1 L homeolog)
- acot2.S (acyl-CoA thioesterase 2 S homeolog)
- acot7.L (acyl-CoA thioesterase 7 L homeolog)
- baat.S (bile acid-CoA:amino acid N-acyltransferase S homeolog)

Further genes annotated to more specific terms (32):
- desi2.L (desumoylating isopeptidase 2 L homeolog)
- lypla2.L (lysophospholipase 2 L homeolog)
- pnkd.S (PNKD, MBL domain containing S homeolog)
- olah.L (oleoyl-ACP hydrolase L homeolog)
- abhd17b.S (abhydrolase domain containing 17B S homeolog)
- pnkd.L (PNKD, MBL domain containing L homeolog)
- desi1.S (desumoylating isopeptidase 1 S homeolog)
- abhd17a.L (abhydrolase domain containing 17A L homeolog)
- hagh.S (hydroxyacylglutathione hydrolase S homeolog)
- desi1.L (desumoylating isopeptidase 1 L homeolog)
- abhd17c.L (abhydrolase domain containing 17C L homeolog)
- acot13.S (acyl-CoA thioesterase 13 S homeolog)
- desi2.S (desumoylating isopeptidase 2 S homeolog)
- haghl.S (hydroxyacylglutathione hydrolase like S homeolog)
- abhd17b.L (abhydrolase domain containing 17B L homeolog)
- fasn.L (fatty acid synthase L homeolog)
- lypla1.L (lysophospholipase 1 L homeolog)
- desi2l.L (desumoylating isopeptidase 2 like L homeolog)
- abhd17c.S (abhydrolase domain containing 17C S homeolog)
- ppt1.L (palmitoyl-protein thioesterase 1 L homeolog)
- esd.S (esterase D S homeolog)
- esd.L (esterase D L homeolog)
- lyplal1.L (lysophospholipase-like 1 L homeolog)
- cln5.L (CLN5, intracellular trafficking protein L homeolog)
- hagh.L (hydroxyacylglutathione hydrolase L homeolog)
- lypla2.S (lysophospholipase 2 S homeolog)
- abhd17a.S (abhydrolase domain containing 17A S homeolog)
- hibch.L (3-hydroxyisobutyryl-CoA hydrolase L homeolog)
- abhd10.L (abhydrolase domain containing 10 L homeolog)
- lypla1.S (lysophospholipase 1 S homeolog)
- ppt1.S (palmitoyl-protein thioesterase 1 S homeolog)
- acot8.S (acyl-CoA thioesterase 8 S homeolog)
